GO term: cellular_component (part 1 of 2)
Species: Nakaseomyces glabratus CBS 138
Database: Gene Ontology annotations
Description: A location, relative to cellular compartments and structures, occupied by a macromolecular machine. There are three types of cellular components described in the gene ontology: (1) the cellular anatomical entity where a gene product carries out a molecular function (e.g., plasma membrane, cytoskeleton) or membrane-enclosed compartments (e.g., mitochondrion); (2) virion components, where viral proteins act, and (3) the stable macromolecular complexes of which gene product are parts (e.g., the clathrin complex).
Identifier: GO:0005575
Synonyms: cell or subcellular entity; cellular component
Child terms with annotated genes: protein-containing complex (383); cellular anatomical structure (1585)
Aspect: cellular component
Further genes annotated only to more specific terms: 1641
Evidence codes: ND no data

Genes annotated directly: is active in, ND (3963):
CAGL0G00264g, CAGL0I10923g, GAS3, CAGL0I06424g, CAGL0J01221g, CAGL0D00220g, CAGL0C03850g, SWR1, SUR2, CAGL0K05643g, CAGL0K09218g, GEA2, tP(UGG)4, tL(CAA)2, STE50, CAGL0F04587g, CAGL0G09647g, CAGL0K02959g, CAGL0H00396g, CAGL0K08602g, tY(GUA)6, CAGL0L03245g, CAGL0I06809g, CAGL0I05390g, CAGL0H03619g,
CAGL0G02299g, tA(UGC)3, RDN18-1.8, CAGL0H08085g, CAGL0M06611g, CAGL0C03245g, CAGL0G04279g, CAGL0J00209g, RDN25-1.7, CAGL0G08129g, CAGL0I04026g, CAGL0F03289g, CAGL0F07623g, CAGL0L03674g, CAGL0K02013g, CAGL0H00594g, CAGL0L02563g, tD(GUC)7, EMI1, CAGL0J08822g, CAGL0L09647g, ATP16, tL(CAA)8, tS(AGA)1, CAGL0J06556g,
CAGL0D04400g, CAGL0E06314g, CAGL0L10538g, CAGL0M04389g, CAGL0J01045g, CAGL0D01100g, CAGL0F00979g, CAGL0D05544g, CAGL0L11286g, VPS38, CAGL0G00374g, CAGL0E04532g, CAGL0H03663g, CAGL0J06974g, CAGL0D05764g, CAGL0J11418g, CAGL0I10428g, CAGL0D00990g, CAGL0I06402g, CAGL0I01056g, CAGL0L05324g, CAGL0K12958g, PWP4, CAGL0F04851g, CAGL0M12298g,
IRC15, tR(ACG)1, CAGL0C03982g, CAGL0E04796g, CAGL0L07128g, CAGL0L10428g, MTL1a, CAGL0D01914g, CAGL0B00220g, CAGL0K03069g, CAGL0F02893g, CAGL0M12144g, CAGL0J08316g, tP(UGG)2, CAGL0L11000g, CAGL0F01617g, CAGL0E05698g, CAGL0F06325g, CAGL0M11066g, CAGL0J04994g, CAGL0F05071g, CAGL0L05698g, CAGL0L03784g, CAGL0F04719g, CAGL0H03311g,
CAGL0C00803g, CAGL0F05049g, tF(GAA)1, CAGL0G01584g, CAGL0H00682g, CAGL0J10296g, tK(CUU)4, CAGL0G09889g, CAGL0F04565g, CAGL0E02211g, CAGL0E03520g, CAGL0L11264g, PEX22, STT4, CAGL0M10934g, tM(CAU)7, CAGL0I01650g, CAGL0B00484g, CAGL0L07095r, CAGL0A00187g, CAGL0B03443g, CAGL0L11990g, CAGL0L04708g, KRE1, CAGL0F01815g,
CAGL0C05555g, CAGL0J00385g, REH1, CAGL0E04708g, CAGL0G05951r, MRI1, CAGL0H06193g, CAGL0J04972g, CAGL0H00660g, LYS9, CAGL0A02486g, CAGL0G07249g, CAGL0K01177g, CAGL0G07881g, CAGL0J06314g, CAGL0K12210g, CAGL0M07722g, CAGL0I04048g, CAGL0I05456g, CAGL0G05984g, tG(GCC)9, CAGL0L02409g, CAGL0H01573g, CAGL0E00979g, CAGL0K12782g,
CAGL0K12870g, CAGL0A02112g, SSD1, CAGL0M05291g, CAGL0I02772g, tL(CAA)1, CAGL0M04620g, CAGL0D00143g, tL(UAA)3, COG6, CAGL0K11792g, tD(GUC)4, CAGL0M10417g, CAGL0M12727g, FPR1, CAGL0G08954g, CAGL0K09262g, CAGL0B03817g, PDC5, ALG6, CAGL0H03949g, SWI4, CAGL0L00341g, CAGL0K12804g, CAGL0B00374g,
CAGL0J03344g, CAGL0D01826g, CAGL0H00440g, CAGL0D05610g, RDN5-1.2, CAGL0M05005g, CAGL0M00506g, CAGL0D01232g, CAGL0J06622g, CAGL0J10318g, CAGL0F02343g, CAGL0E00737g, PEX21B, CAGL0C02761g, CAGL0M00792g, CAGL0I03014g, CAGL0K03982r, CAGL0J09834g, CAGL0C02365g, CAGL0F02849g, CAGL0G05203g, CAGL0M01320g, MTQ2, ADH2, KRS1,
CAGL0C02123g, CAGL0D02552g, CAGL0M11594g, CAGL0L06292g, CAGL0I08987g, CAGL0H05379g, CAGL0L06116g, CAGL0I03762g, CAGL0A02409g, EST2, CAGL0G00484g, SEC28, CAGL0J08349g, CAGL0D02794g, CAGL0H07051g, CAGL0M04477g, RDN5-1, CAGL0I05566g, CAGL0J10604g, NCE103, CAGL0J05214g, CAGL0M08954g, CAGL0G03003g, CAGL0G01628g, RTT106,
tR(UCU)1, CAGL0G05291g, CAGL0C05461g, CAGL0L06204g, tL(UAG)4, CAGL0G03993g, CAGL0G02761g, CAGL0E06270g, CAGL0I06490g, CAGL0F01595g, CAGL0H05841g, PHO86, CAGL0B01551g, CAGL0E06072g, CAGL0M07425g, CAGL0M03927g, PDR16, CAGL0I07161g, CAGL0M07986g, CAGL0F06215g, CAGL0L06226g, RDN5-1.6, CAGL0L10043g, CAGL0G01716g, CAGL0L09251g,
CAGL0D02464g, EPA21, AIP1, CAGL0K11022g, CAGL0M11418g, CAGL0L11968g, tE(UUC)3, CAGL0I03564g, CAGL0M03575g, tY(GUA)3, CAGL0L04730g, CAGL0M03971g, CAGL0J11110g, CAGL0E00495g, CAGL0L04466g, tE(UUC)7, CAGL0D01254g, ARV1, tP(UGG)7, CAGL0J10890g, GLM5, PYC1, FLO8, CAGL0L00825g, CAGL0E00847g,
CAGL0L06578g, PRS5, BMT1, CAGL0K06127g, CAGL0L07953g, CAGL0F00297g, CAGL0M13937g, MNN2, CAGL0L02695g, CAGL0M01606g, CAGL0K08734g, CAGL0K09834g, CAGL0L05192g, CAGL0M05313g, CAGL0L03179g, CAGL0G09119g, CAGL0K10714g, CAGL0B00638g, CAGL0K08470g, CAGL0H03157g, CAGL0I05676g, CAGL0L09581g, CAGL0L02057g, tA(UGC)5, CAGL0M03905g,
CAGL0E01199g, CAGL0I06028g, CAGL0H02783g, CAGL0J02376g, CAGL0C01991g, CAGL0F05665g, CAGL0E04840g, tG(GCC)5, CAGL0H03839g, CAGL0L02189g, CAGL0L10978g, CAGL0H01023g, BCR1, ICL1, MET13, CAGL0K00429g, CAGL0J07854g, CAGL0A04653g, CAGL0K10494g, CAGL0M12056g, NOP8, CAGL0E05478g, CAGL0K07205g, CAGL0J06374g, CAGL0K04059g,
CAGL0K10230g, CAGL0M10659g, CAGL0H08888g, CAGL0I08635g, CAGL0K04697g, CAGL0L06974g, CAGL0F04543g, KGD1, CAGL0J08591g, tE(CUC)2, tH(GUG)1, CAGL0J06336g, CAGL0E05764g, CAGL0G07777g, RIM15, CAGL0D06204g, CAGL0D02420g, CAGL0H03201g, CAGL0K10802r, CAGL0G05401g, CAGL0A02794g, CAGL0M10175g, UPC2A, CAGL0I06644g, CAGL0L04180g,
CAGL0I00902g, CAGL0J00473g, CAGL0L06754g, CAGL0H09504g, CAGL0M09845g, CAGL0F05687g, ARO3, CAGL0G04169g, TEC2, MET6, AED2, CAGL0I04004g, CAGL0G03223g, CAGL0L00429g, HAP1B, CAGL0D00462g, CAGL0K12254g, CAGL0C02623g, CAGL0L02805g, INN1, CAGL0C02013g, CAGL0I01364g, CAGL0H03443g, CAGL0D05522g, CAGL0K09878g,
CAGL0J07986g, CAGL0D06468g, CAGL0H00418g, CAGL0A00473g, CAGL0F04125g, CAGL0C03509g, CAGL0L04202g, CAGL0L05874g, CAGL0M12617g, CAGL0G01012g, CAGL0J01774g, ADI1, CAGL0F08415g, CAGL0C02563g, CAGL0I07667g, CAGL0K05819g, ACE2, CAGL0M06889r, CHS5, IDH1, CAGL0L09691g, CAGL0M09647g, FOL3, CAGL0K03597g, CAGL0F06369g,
CAGL0J07040g, CAGL0G00858g, CAGL0F01969g, tR(ACG)3, RAM2, tS(AGA)2, CAGL0K04015g, CAGL0H04015g, GCN3, CAGL0L01265g, HMT1, FBP26, GDH2, CAGL0I07969g, LDB17, CAGL0E04488g, tE(UUC)8, CAGL0F04367g, CAGL0K10758g, CAGL0K11990g, CAGL0H08019g, CAGL0K00451g, CAGL0M12969g, CAGL0L04334g, CAGL0J04114g,
CAGL0I02882g, CAGL0K06655g, FCY1, CAGL0J07304g, FUR1, CAGL0M02101g, CAGL0M09185g, CAGL0H05049g, CAGL0G05247g, CAGL0M11176g, CAGL0K00385g, CAGL0F06919g, CAGL0F06061g, CAGL0E04548g, CAGL0M11638g, CAGL0F03949g, CAGL0L05566g, tA(AGC)7, CAGL0J05038g, CAGL0M12925g, CAGL0E04444g, HEM1, DYS1, CAGL0J01936g, CAGL0E00165g,
CAGL0K04389g, CAGL0I07821g, CAGL0E02849g, CAGL0J02706g, CAGL0E05830g, CAGL0C01507g, CAGL0M10769g, tK(CUU)7, tK(CUU)12, CAGL0H04741g, SCP120, CAGL0I07777g, CAGL0D02018g, CAGL0C01325g, tC(GCA)2, CAGL0B00660g, CAGL0L05786g, CAGL0L00869g, CAGL0J00253g, CAGL0J11374g, CAGL0B02343g, CAGL0K08690g, CAGL0K12320g, CAGL0I10560g, CAGL0A04499g,
CAGL0L01573g, CAGL0I10670g, CAGL0K04675g, tG(UCC)2, CAGL0K03971g, CAGL0J11462g, CAGL0F08613g, CAGL0J06908g, CAGL0F06875g, CAGL0E02497g, CAGL0L01705g, CAGL0M07766g, CAGL0K02893g, RTG1, CAGL0K02035g, CAGL0F09163g, CAGL0D02266g, EFG2, CAGL0B02629g, CAGL0J10208g, CAGL0J10912g, CAGL0L10252g, CAGL0B00726g, CAGL0E00957g, CAGL0K04345g,
CAGL0L02167g, CAGL0L10021g, CAGL0C02057g, CAGL0M02079g, CAGL0C04169g, CAGL0M12551g, CAGL0H06523g, CAGL0G07469g, CAGL0J06088g, CAGL0K02453g, CAGL0H09966g, CAGL0I03586g, CAGL0H01331g, CAGL0I02904g, CAGL0L01353g, CAGL0K03729g, CAGL0B02519g, CAGL0J04884g, CAGL0H02343g, CAGL0M14091g, SOL2, CAGL0I04818g, tG(UCC)1, CAGL0H09086g, CAGL0I06072g,
CAGL0A04103g, CAGL0M13387g, CAGL0L08756g, CAGL0J10362g, CAGL0K09086g, tH(GUG)3, CAGL0M04015g, CAGL0M04499g, CAGL0I10725g, CAGL0H09306g, LSC2, CAGL0M07689r, CAGL0C03740g, TRL1, CAGL0F07271g, CAGL0B04015g, CAGL0E00407g, CAGL0C04939g, CAGL0I09988g, CAGL0H05995g, CAGL0F01661g, CAGL0E06534g, CAGL0G01892g, CAGL0I07513g, GLT1,
CAGL0K00737g, THI3, CAGL0E02959g, CAGL0F05533g, CAGL0J06468g, CAGL0L02799g, CAGL0F02607g, CAGL0L02717g, CAGL0J02244g, CAGL0F03707g, CAGL0H00550g, CAGL0K01617g, CAGL0I00616g, MRP10, RAD53, CAGL0M05027g, CAGL0F02948r, CAGL0L12562g, CAGL0I10516g, CAGL0L03718g, CAGL0H06391g, CAGL0J07018g, CAGL0G09196g, CAGL0G01122g, CAGL0L03564g,
CAGL0I09042g, CAGL0L10164g, CAGL0H07337g, DUN1, CAGL0J05247g, CAGL0A04697g, CAGL0A01606g, CAGL0K01881g, CAGL0F05379g, CAGL0K08041r, CAGL0K08888g, CAGL0D02904g, CAGL0E01925g, CAGL0K07678g, CAGL0L12518g, CAGL0K01859g, GCV1, CAGL0C02673g, PDE2, CAGL0G08063g, CAGL0H06237g, CAGL0G05329g, CAGL0D03344g, CAGL0B02137r, MSS11,
CAGL0A04367g, CAGL0B01875g, CAGL0F03817g, tG(GCC)4, CAGL0K11902g, CAGL0L08646g, CAGL0D00594g, CAGL0G04191g, GLM4, CAGL0K11968g, CAGL0K07271g, tI(AAU)5, CAGL0M09273g, GIN3, CAGL0M05863g, CAGL0M01474g, CAGL0I09900g, CAGL0K06303g, RDN58-1.4, CAGL0D06336g, ATF2, CAGL0A02838g, CAGL0J06006g, STR3, tR(ACG)2,
CAGL0M05467g, CAGL0E06468g, CAGL0A04257g, CAGL0B03267g, CAGL0H00308g, CAGL0L05016g, CAGL0C03025g, CAGL0J03938g, SDH2, CAGL0F02277g, CAGL0H10472g, CAGL0D04202g, tV(AAC)10, CAGL0B01078g, CAGL0H04147g, CAGL0D05192g, BNR1, CAGL0E06094g, CAGL0F07293g, ADE2, CAGL0J05940g, CAGL0G02739g, CAGL0E00803g, CAGL0F03575g, CAGL0L01155g,
CAGL0F05775g, CAGL0D03036g, CAGL0C04933g, CAGL0L06248g, CAGL0M07139g, WAR1, CAGL0H01661g, CAGL0I01518g, FET4, CAGL0G06314g, CAGL0F00869g, tP(UGG)3, CAGL0F08195g, CAGL0L11550g, CAGL0L02871g, CAGL0G09603g, CAGL0M05203g, CAGL0A00385g, CAGL0H05137g, IFA38, CAGL0K06985g, CAGL0H07271g, CAGL0J09460g, CAGL0M08536g, CAGL0L13178g,
CAGL0K08046r, CAGL0A02255g, CAGL0M04675g, CAGL0H08998g, CAGL0H07953g, HIS3, CAGL0D00660g, CAGL0H07909g, CAGL0J00165g, HAP2, CAGL0M05445g, CAGL0G04565g, CAGL0J06864g, CAGL0M13915g, CAGL0F06039g, CAGL0G08382g, SOL3, CAGL0M08030g, CAGL0D02376g, CAGL0H03267g, tP(UGG)6, CAGL0F04763g, CAGL0J01994r, CAGL0I03454g, CAGL0K07854g,
CAGL0M12342g, CAGL0D03652g, CAGL0H03179g, CAGL0J10692g, CAGL0K05313g, CAGL0G00297g, CAGL0I04290g, tK(UUU)3, CAGL0F08811g, CAGL0M06479g, CAGL0F00913g, CAGL0G10043g, CAGL0M13057g, CAGL0I10604g, CAGL0H09152g, CAGL0G08690g, CAGL0H02299g, CAGL0G07040g, CAGL0M07697r, DEP1, CAGL0M11528g, CAGL0G04939g, TIF5, CAGL0G01672g, CAGL0I01386g,
CAGL0D05104g, CAGL0H03509g, CAGL0J05302g, FAA1, CAGL0J01001g, CAGL0D01078g, CAGL0J03894g, CAGL0H04323g, CAGL0B03883g, CAGL0H03416r, CAGL0J10736g, CAGL0H09702g, RFM1, CAGL0G00836g, tG(GCC)2, CAGL0B04763g, CAGL0L06512g, CAGL0L02783g, CAGL0L05038g, CAGL0I09724g, HFD1, CAGL0J08635g, CAGL0M07546g, CAGL0A01694g, CAGL0C01925g,
CAGL0E01221g, CAGL0B01881g, PEP4, CAGL0B03641g, CAGL0H02563g, CAGL0G01694g, RTF1, CAGL0M10263g, CAGL0B04477g, CAGL0I09702g, CAGL0C05401g, CAGL0L05720g, CAGL0L01221g, CAGL0J08547g, CAGL0F07513g, CAGL0I03916g, CAGL0L08492g, CAGL0L12320g, CAGL0L12122g, PHO81, tK(CUU)3, CAGL0L01831g, EPA20, CAGL0K02519g, CAGL0M13431g,
CAGL0F04015g, CAGL0C02585g, RDN18-1.7, CAGL0H03861g, CAGL0E02827g, CAGL0M04763g, CAGL0M03487g, CAGL0K08096g, CAGL0M13277g, CAGL0J09680g, CAGL0G04653g, CAGL0F02475g, CAGL0A03828g, CAGL0B00715g, CAGL0H06897g, CAGL0D01694g, CAGL0B03993g, tN(GUU)6, CAGL0D03850g, CAGL0F07117g, CAGL0G03949g, CAGL0F03795g, CAGL0F07337g, CAGL0M10235g, CAGL0J06820g,
CAGL0L01947g, AFT1, CAGL0J02398g, CAGL0I05302g, CAGL0L05830g, CAGL0F07953g, CAGL0M03641g, CAGL0H09482g, ARB1, CAGL0M09493g, CAGL0D00528g, CAGL0B00308g, CAGL0M09108g, CAGL0E03542g, CAGL0H06963g, CAGL0K10428g, CAGL0H09020g, CAGL0M09999g, CAGL0L09933g, CAGL0K02849g, CAGL0I07953g, CAGL0M03003g, RHO4, CAGL0G04917g, CAGL0M00616g,
CAGL0K08998g, CAGL0K11484g, CAGL0K12496g, CAGL0K06281g, CAGL0I08503g, CAGL0L09273g, CAGL0F00451g, CAGL0F06699g, tN(GUU)7, MET30, CAGL0A02574g, CAGL0D02310g, CAGL0G04763g, CAGL0I00748g, CAGL0K08118g, CAGL0H02491g, CAGL0E02739g, tM(CAU)2, CAGL0H00484g, CAGL0M00572g, CAGL0J07678g, CAGL0I02684g, CAGL0K09504g, CAGL0E04180g, CAGL0M11044g,
CAGL0L02981g, CAGL0E03366g, ROT2, CAGL0K08646g, CAGL0M07612g, CAGL0G02607g, CAGL0K11319g, CAGL0H06589g, RDN25-1.2, CAGL0B01727g, CAGL0B02387g, CAGL0L09086g, CAGL0G06996g, CAGL0A00539g, CAGL0J00671g, CAGL0G02387g, HSP78, CAGL0F01881g, CAGL0I04268g, CAGL0F04917g, CAGL0M08646g, NCP1, CAGL0D02838g, CAGL0B04301g, CAGL0K02541g,
CAGL0G02695g, CAGL0K09130g, CAGL0H03113g, CAGL0M07568g, CAGL0D01540g, NFU1, CAGL0C02651g, CAGL0F04323g, CAGL0G07557g, CAGL0G03025g, CAGL0C02849g, CAGL0F06457g, CAGL0G06072g, CAGL0M05907g, CAGL0M08558g, CAGL0L06556g, CAGL0I08723g, FES1, CAGL0E03267g, CAGL0E06512g, DOS1, CAGL0J10428g, HAA1, CAGL0K01947g, tN(GUU)1,
CAGL0E04466g, CAGL0M13475g, RDN25-1.3, CAGL0L10692g, CAGL0B02453g, CAGL0J10120g, MTD1, tQ(UUG)1, CAGL0F03135g, CAGL0L02321g, ERG2, CAGL0K00517g, tT(AGU)9, CAGL0A03014g, RIB5, CAGL0H00341r, UFD1, CAGL0B04675g, CAGL0C04279g, tR(UCU)6, CAGL0L04158g, CAGL0J07744g, CAGL0F00627g, CTH2, CAGL0M09064g,
CAGL0E06600g, RDN18-1.6, CAGL0M05379g, CAGL0M04939g, CAGL0I09834g, CAGL0C05577g, CAGL0K12298g, CAGL0C00605g, tN(GUU)2, CAGL0L12012g, CAGL0M04367g, RTG3, CAGL0E04070g, CAGL0L03762g, CAGL0D04730g, CAGL0K05555g, CAGL0C02431g, CAGL0J05720g, CAGL0B04279g, MEC3, SLG1, CAGL0L09603g, CAGL0L11154g, CAGL0K01001g, CAGL0L12826g,
CAGL0G08019g, CAGL0K05489g, CAGL0D03630g, CAGL0H06831g, CAGL0M00902g, CAGL0K09614g, CAGL0F09009g, CAGL0M11660g, CAGL0M08580g, CAGL0B00924g, CAGL0J08998g, CAGL0F06435g, CAGL0K06545g, ILV1, CAGL0I06963g, CAGL0M06413g, CAGL0F03927g, CAGL0J02046g, CAGL0B00792g, CAGL0H07777g, CAGL0G06094g, CAGL0G01408g, SST2, CAGL0J09988g, CAGL0J10252g,
CAGL0A01089g, CAGL0I02530g, PHO80, CAGL0G01991g, CAGL0F05093g, CAGL0C03432r, CAGL0K10186g, CAGL0L04004g, FBP1, CAGL0M03311g, MLS1, CAGL0F01243g, CAGL0D02222g, CAGL0H06501g, CAGL0M00924g, CAGL0K07381g, CAGL0M10285g, CAGL0F00539g, CAGL0D06028g, PRO2, CAGL0B00440g, CAGL0C01617g, CAGL0A00649g, CAGL0I00704g, CAGL0E04884g,
tW(CCA)4, CAGL0J03476g, CAGL0J00649g, CAGL0I01342g, RDN58-1.6, CAGL0M01870g, CAGL0K11198g, CAGL0L07590g, CAGL0K09020g, TOS8, YAP6, THI6, CAGL0I08811g, CAGL0L11594g, CAGL0F03663g, CAGL0L08008g, CAGL0M08074g, CAGL0E01639g, CAGL0I06875g, CAGL0I10538g, CAGL0H09636g, CAGL0J03586g, CAGL0L02453g, CAGL0I07645g, CAGL0B03311g,
CAGL0J10846g, CAGL0G09537g, CAGL0G06226g, CAGL0J09768g, CAGL0J06952g, tV(UAC)1, CAGL0G07733g, CAGL0C02541g, BMT5, CAGL0M10637g, CAGL0B04829g, CAGL0D02200g, CAGL0C03762g, ZCF11, CAGL0K05709g, CAGL0L05588g, CAGL0L12672g, CAGL0H06809g, CAGL0M11440g, CAGL0M07691r, CAGL0L07370g, RDN25-1.4, tD(GUC)6, CAGL0M07700g, BMT6,
CAGL0H09812g, CAGL0K03421g, CAGL0D05016g, CAGL0A00605g, CAGL0C05511g, tH(GUG)6, CAGL0M01496g, CAGL0K01441g, CAGL0F02673g, CAGL0J04092g, CAGL0B01771g, RDN25-1.6, tE(CUC)1, CAGL0F06611g, CAGL0I06556g, CAGL0K00341g, CAGL0M05929g, CAGL0F06600r, CAGL0L04994g, CAGL0I01892g, CAGL0I02992g, CAGL0M05225g, CAGL0G05654g, CAGL0H02497g, CAGL0I03476g,
RDN5-1.5, CAGL0I07579g, CAGL0J04554g, CAGL0F02519g, CAGL0K07458g, CAGL0K02387g, CAGL0K08030g, CAGL0J02640g, CAGL0G01452g, CAGL0A04235g, CBF1, SET1, CAGL0E01441g, CAGL0L04576g, CAGL0M07590g, CAGL0D03872g, CAGL0G02365g, CAGL0H02255g, CAGL0F05841g, CAGL0H01683g, CAGL0M13167g, CAGL0I04972g, CAGL0M09669g, CAGL0I11000g, PMU3,
CAGL0J08459g, CAGL0E05654g, CAGL0I02750g, CAGL0D00924g, CAGL0E03916g, tI(UAU)2, CAGL0H10406g, CAGL0I09372g, CAGL0G04961g, CAGL0G03355g, SAM2, CAGL0M05753g, CAGL0C02035g, CAGL0J11066g, CAGL0L04950g, IPT1, CAGL0L04642g, CAGL0A02002g, CAGL0K11110g, CAGL0J03080g, CAGL0J04004g, HYM1, CAGL0B02816g, CAGL0E00671g, CAGL0L03806g,
CAGL0H00330g, CAGL0I02860g, CAGL0L08140g, CAGL0J05918g, CAGL0M04917g, CAGL0A02981g, HAP1A, CAGL0K02277g, CAGL0I07837g, CAGL0K08036r, CAGL0I04334g, CAGL0J06358g, CAGL0H07381g, CAGL0M01386g, SPT3, CAGL0H01111g, CAGL0D02761g, CAGL0J03883r, CAGL0D01320g, ITS2, CAGL0I08965g, CAGL0C01133g, CAGL0M01936g, CAGL0C05445g, tY(GUA)2,
CAGL0A03058g, AAT1, OYE2, CAGL0E04510g, CAGL0M00462g, CAGL0D04466g, CAGL0I03212g, CAGL0M01232g, CAGL0J04664g, CAGL0M03135g, CAGL0L09669g, CAGL0I09482g, CAGL0J07084g, CAGL0J05698g, CAGL0H06611g, CAGL0C00715g, tL(CAA)7, CAGL0L13222g, CTF19, CAGL0J01419g, CAGL0L07832g, CAGL0D05566g, CAGL0H01089g, ROX1, CAGL0G08294g,
CAGL0K08008g, CAGL0H07491g, NOX1, ARO9, SRP40, CAGL0D02112g, CAGL0M00594g, CAGL0M05401g, PSA1, CAGL0J04488g, CAGL0K02189g, CAGL0M07073g, CAGL0I02068g, CAGL0C00825g, EPA23, IMH1, CAGL0B03113g, CAGL0M01914g, CAGL0K12474g, CAGL0L10015g, CAGL0G04015g, CAGL0L07282g, tL(GAG)1, CAGL0J05280g, CAGL0D03674g,
MET7, SEF1, CAGL0M09977g, CAGL0M06369g, CAGL0F08635g, SDA1, CYB2, CAGL0M11605r, CAGL0B04455g, CAGL0H02651g, CAGL0E05874g, CAGL0I08745g, CAGL0H05027g, CAGL0D05148g, CAGL0J11044g, CAGL0J07920g, RCN2, CAGL0L08206g, SRO7, CAGL0M11154g, CAGL0M11946g, CAGL0D03982g, CAGL0D06050g, tS(AGA)4, CAGL0C04565g,
CAGL0J07414g, CAGL0L04488g, CAGL0L01463g, CAGL0J07590g, CAGL0H06743g, VIP1, CAGL0A03564g, CAGL0H02211g, CAGL0M03025g, CAGL0A03146g, CAGL0E01507g, CAGL0M08316g, CAGL0H06941g, CAGL0G04125g, CAGL0G05918g, CAGL0K12166g, CAGL0K09856g, CAGL0M01276g, CAGL0K03091g, CAGL0F08217g, CAGL0M13365g, CAGL0E01397g, CAGL0J07942g, CAGL0E03762g, CAGL0G07513g,
YPS4, CAGL0J09284g, CAGL0H01507g, CAGL0G09691g, TRP2, CAGL0E01045g, CAGL0M02277g, CAGL0A00781g, IRE1, CAGL0I07909g, CAGL0H10538g, CAGL0L02761g, CAGL0H00935g, CAGL0G06578g, tG(GCC)8, CAGL0C05049g, CAGL0M10747g, CAGL0K06083g, CAGL0B04367g, CAGL0D01980g, ZCF15, CAGL0H10186g, CAGL0K10252g, tL(CAA)4, CAGL0L08998g,
CAGL0J09174g, CAGL0I01144g, CAGL0I10901g, CAGL0L08030g, CAGL0D03696g, FPR3, CAGL0G08866g, CAGL0D06226g, CAGL0C00781g, CAGL0K10142g, tV(AAC)1, CAGL0I05654g, tT(UGU)2, CAGL0B00616g, CAGL0H05071g, CAGL0E05104g, CAGL0J11836g, CAGL0F04092g, CAGL0C02079g, CAGL0I09152g, tR(UCU)7, CAGL0L11374g, RDN25-1.5, CAGL0H03641g, CAGL0K01419g,
CAGL0F06655g, CAGL0L07678g, tM(CAU)6, tL(UAG)1, CAGL0G05049g, CAGL0G08195g, RLM1, CAGL0D00748g, CAGL0F06831g, CAGL0B00550g, CAGL0F06567g, CAGL0D01144g, CAGL0A02365g, CAGL0L06050g, CAGL0I07051g, CAGL0I05934g, MDM10, CAGL0K02233g, CAGL0D05588g, CAGL0K06017g, SUS1, CAGL0D06512g, DMC1, CAGL0M03421g, RDN58-1.3,
CAGL0G06424g, CAGL0I01474g, PWP1, CAGL0J10978g, CAGL0J01485g, CAGL0H01353g, CAGL0K03575g, CAGL0H03047g, SIR2, CAGL0A02618g, CAGL0M07678g, CAGL0H09922g, CAGL0H08800g, CAGL0A03806g, CAGL0J08910g, MT-I, CAGL0L05626g, CAGL0A03190g, CAGL0B04939g, YCA1, GDB1, CAGL0M07695r, CAGL0J10670g, CAGL0K01771g, CAGL0M02893g,
CAGL0K10912g, CAGL0M08932g, CAGL0M00308g, CAGL0G07293g, CAGL0I00836g, CAGL0B03531g, CAGL0E02937g, CAGL0A01716g, CAGL0I09174g, CAGL0J08679g, MTLalpha2, tN(GUU)3, CAGL0M13211g, CAGL0K12122g, CAGL0C04048g, CAGL0M02057g, CAGL0H00264g, CAGL0G01848g, CAGL0M08162g, CAGL0H06655g, CAGL0J03432g, SPO72, CAGL0K01991g, CAGL0G05764g, tQ(CUG)2,
CAGL0A02134g, tE(UUC)2, CAGL0L10186g, CAGL0I04114g, CAGL0L09779g, CAGL0H04873g, CAGL0K00495g, CAGL0M07359g, CAGL0C01573g, CAGL0L10318g, CAGL0C00814g, SLA2, CAGL0F02585g, CAGL0M12639g, tE(UUC)6, CAGL0K08976g, CAGL0K01705g, CAGL0D01804g, CAGL0H10098g, CAGL0K09680g, CAGL0J05522g, CAGL0K03047g, CAGL0C02607g, ATG14, CAGL0G02145g,
CAGL0L12540g, CAGL0G04675g, CAGL0C04191g, STE12B, CAGL0M06105g, CAGL0H08756g, CAGL0J04048g, tK(CUU)9, CAGL0B04587g, CKB2, CAGL0J05896g, CAGL0L11418g, CAGL0G02535g, CAGL0K05599g, CAGL0L04378g, CAGL0G04543g, SLN1, CAGL0H07667g, SNF6, CAGL0B00968g, CAGL0E02079g, tL(CAA)5, CAGL0J11132g, CAGL0D00176g, CAGL0M07854g,
CAGL0J05984g, tG(GCC)6, CAGL0C04807g, CAGL0G07188g, tH(GUG)5, APQ12, CAGL0H05819g, CAGL0L06996g, CAGL0K06215g, CAGL0G04785g, CAGL0C04631g, CAGL0D01650g, SNF7, CAGL0K08514g, CAGL0L10846g, CAGL0A03454g, CAGL0B04851g, CAGL0D04686g, CAGL0C04367g, CAGL0C03894g, CAGL0J02970g, SIR4, CAGL0E03289g, CAGL0H06171g, CAGL0E01595g,
CAGL0L06644g, MAS1, CAGL0H09988g, CAGL0I10125g, EFG1, tS(AGA)9, tK(CUU)2, CAGL0A01958g, tQ(CUG)1, CAGL0E05126g, CAGL0A03256g, CAGL0L11572g, CAGL0F07447g, tS(CGA)1, CAGL0E04246g, CAGL0J01529g, CAGL0H00352g, CAGL0M04037g, CAGL0H04037g, CAGL0J09878g, CAGL0K10879g, CAGL0I03740g, CAGL0I00660g, CAGL0H05555g, CAGL0K07876g,
CAGL0I04444g, tK(UUU)2, CAGL0I09262g, CAGL0F01991g, CAGL0I04620g, CAGL0H03927g, CAGL0I01320g, CAGL0M07001g, CAGL0J05786g, CAGL0H04763g, CAGL0M05335g, CAGL0J11088g, CAGL0C00869g, CAGL0L10362g, CAGL0E04290g, CAGL0F03157g, tK(UUU)1, CAGL0D03278g, CAGL0M08624g, CAGL0C03384r, SPE2, CAGL0L10340g, CAGL0C03369g, CAGL0L07238g, CAGL0G02497g,
CAGL0M01430g, CAGL0E04554g, tV(CAC)1, CAGL0D04378g, CAGL0H06732g, CAGL0I07139g, KRE5, CAGL0F03113g, CAGL0I00880g, CAGL0A03344g, CAGL0D06270g, CAGL0M11858g, CAGL0G00099g, CAGL0L12914g, CAGL0B05049g, CAGL0J01958g, CAGL0K04411g, YEY2, CAGL0K04719g, CAGL0M02651g, GLN3, CAGL0M03245g, CAGL0I06138g, CAGL0E02233g, tE(UUC)5,
CAGL0B04499g, SHM1, CAGL0D03916g, CAGL0I00396g, CAGL0K08426g, CAGL0G06182g, CAGL0K10472g, CAGL0J11792g, CAGL0B00946g, SHO1, CAGL0A00231g, CAGL0D04774g, CAGL0F04521g, CAGL0L04796g, CAGL0H09372g, CAGL0E05214g, CAGL0L01749g, CAGL0L05522g, CAGL0G09108g, CAGL0G09955g, tH(GUG)2, GLM6, CAGL0L08162g, CAGL0K06721g, CAGL0B02057g,
CAGL0H03685g, CAGL0E03311g, tT(AGU)3, CAGL0E05918g, CAGL0J06204g, CAGL0F03487g, CAGL0J05566g, CAGL0C04785g, CAGL0H10296g, CAGL0E04433r, CAGL0J07980g, CAGL0H08305g, tV(AAC)6, CAGL0I00968g, AUT4, CAGL0K10208g, CAGL0M13695g, CAGL0M09757g, CAGL0C05071g, tD(GUC)8, CAGL0L08044r, CAGL0H04895g, CAGL0G02277g, CAGL0J06094g, CAGL0A00715g,
tK(CUU)5, tF(GAA)4, CAGL0M06127g, CAGL0L05082g, CAGL0M03839g, RDN58-1.5, CAGL0M03047g, CAGL0M02673g, tP(UGG)5, CAGL0G05588g, FMNAT, CAGL0I06457g, CAGL0L12848g, CAGL0A00319g, CAGL0I07315g, CAGL0K11726g, CAGL0M03399g, CAGL0E06050g, CAGL0F03025g, CAGL0M13123g, CAGL0C04609g, CAGL0L06468g, CAGL0I07997g, CAGL0F07997g, CAGL0M02981g,
CAGL0M01166g, CAGL0J06534g, CAGL0F05181g, CAGL0F04103g, CAGL0G05852g, tI(AAU)1, CAGL0M08404g, CAGL0G05269g, tT(UGU)1, CAGL0C05313g, CAGL0K07502g, SET3, CAGL0E03960g, CAGL0D05236g, CAGL0F08173g, CAGL0G08228g, CAGL0C02937g, CAGL0D04246g, MET4, CAGL0M02299g, HIR3, CAGL0E02101g, CAGL0H02475g, BMT7, ATG17,
CAGL0I09636g, CAGL0M11473g, CAGL0F02101g, CAGL0C00407g, CAGL0L00539g, CAGL0K09042g, CAGL0D02486g, IRC5, CAGL0K00649g, CAGL0M11902g, CAGL0M02805g, CAGL0K08206g, CAGL0C03465g, CAGL0H02035g, CAGL0F00649g, SCM4, CAGL0I00209g, CAGL0L11946g, CAGL0K06875g, CAGL0G06820g, CAGL0J06754g, CAGL0B01859g, CAGL0I00528g, tA(AGC)2, CAGL0F00209g,
CAGL0J11242g, CAGL0K04895g, CAGL0J00825g, CAGL0M06039g, CAGL0I05852g, CAGL0J04796g, CAGL0C02167g, CAGL0J11000g, CAGL0E01309g, CAGL0E00539g, TIM54, MET3, CAGL0I00242g, CAGL0I03630g, CAGL0L09174g, CAGL0J11847r, CAGL0M09251g, CAGL0F06897g, CAGL0G09757g, CAGL0I01232g, CAGL0A03674g, CAGL0E05896g, CAGL0E03784g, CAGL0F08767g, CAGL0M03157g,
MKS1, PYC2, CAGL0M13519g, CAGL0K08932g, CAGL0C02255g, tS(UGA)1, CAGL0A03300g, CAGL0I02574g, CAGL0J04840g, CAGL0L03333g, MSN5, CAGL0G03333g, CAGL0F06985g, CAGL0K04829g, CAGL0K12936g, CAGL0I09460g, CAGL0M12122g, CAGL0K06413g, CAGL0L05346g, CAGL0J03300g, CAGL0L12232g, CAGL0G04037g, CAGL0G03971g, CAGL0G07975g, CAGL0M07744g,
CAGL0M01298g, CAGL0L06864g, CAGL0F01925g, CAGL0C05489g, ACP1, CAGL0F07469g, CAGL0D04818g, CAGL0L11308g, CAGL0F02651g, CAGL0L06820g, CAGL0G00462g, CAGL0M08096g, CAGL0M12188g, CAGL0M03267g, CAGL0K00319g, CAGL0J09196g, CAGL0H08063g, SUI2, CAGL0E05500g, CAGL0L11748g, CAGL0F04631g, CAGL0E00187g, CAGL0G10131g, CAGL0G00440g, CAGL0J02992g,
CAGL0L09889g, MDM12, CAGL0J02002g, CAGL0E03223g, CAGL0J10538g, PHO88, CAGL0D06644g, CAGL0C02519g, CAGL0L09911g, UBP3, CAGL0I04774g, CAGL0D06578g, CAGL0J03564g, CAGL0L03201g, CAGL0F06523g, CAGL0K05335g, CAGL0J03652g, CAGL0D03608g, CAGL0L02365g, CAGL0L06930g, CAGL0J11726g, CAGL0H01705g, HEM15, CAGL0M11374g, CAGL0I06787g,
tI(AAU)4, CAGL0F07645g, CAGL0A01155g, CAGL0I09966g, CAGL0I07623g, CAGL0L03608g, CAGL0K09438g, CAGL0B01705g, CAGL0J04070g, CAGL0K05390g, CAGL0D04158g, CAGL0A02508g, tT(CGU)1, CAGL0K02101g, CAGL0G09295g, CAGL0L08074g, CAGL0E05236g, CAGL0D01584g, PWP7, CAGL0D02354g, CAGL0H04917g, VHT1, CAGL0H04807g, PEX24, CAGL0A03586g,
tS(GCU)3, CAGL0K07293g, CAGL0B01639g, CAGL0H01067g, ATG11, CAGL0L12496g, CAGL0C05005g, CAGL0G08250g, CAGL0H09130g, tS(GCU)1, CAGL0M10703g, CAGL0L00847g, CAGL0F00583g, CAGL0M07513g, tG(GCC)10, CYS3, ORI1, CAGL0E02871g, CAGL0L00979g, CPR6, CAGL0A03608g, CAGL0G06050g, CAGL0F08723g, CAGL0L12254g, CAGL0G09262g,
CAGL0L07018g, CAGL0G04213g, CAGL0F05247g, CAGL0H00847g, CAGL0F04807g, CAGL0H00209g, CAGL0H08349g, ASN2, CAGL0E03806g, CAGL0H03773g, tD(GUC)3, CAGL0L03828g, CAGL0L04422g, CAGL0D04510g, CAGL0M10725g, CAGL0J04136g, CAGL0L09372g, CAGL0D05962g, CAGL0I08415g, CAGL0H10362g, CIR1, ASK10, CAGL0F00473g, ARO10, CAGL0M04697g,
CAGL0I10010g, BRE5, STB5, CAGL0F06765g, CAGL0J03718g, PRS2, CAGL0J03256g, CAGL0B04543g, CAGL0F07359g, CAGL0I02948g, CAGL0K03459g, CAGL0J03278g, CAGL0G09999g, CAGL0M07007g, CAGL0G09823g, MET8, CAGL0K03949g, CAGL0B02585g, CAGL0M10351g, CAGL0A04081g, CAGL0F05731g, CAGL0M07337g, CAGL0I09856g, CAGL0C03531g, CAGL0C03674g,
CAGL0D03784g, CAGL0M06435g, CAGL0H05115g, SET5, CAGL0J04422g, CAGL0I03520g, tN(GUU)4, GVP36, tV(AAC)3, RDN18-1, CAGL0F09251g, CAGL0I10054g, tR(UCU)2, CAGL0E04136g, CAGL0M09086g, CAGL0H05775g, CAGL0K01309g, CAGL0G04829g, CAGL0M02145g, CAGL0L12452g, CAGL0H10252g, CAGL0L01551g, ZPR1, tE(UUC)9, CAGL0M07029g,
CAGL0G06160g, CAGL0J04532g, CAGL0G01100g, tG(GCC)11, CAGL0J06116g, CAGL0A02651g, CAGL0I08217g, tN(GUU)8, CAGL0G06402g, ISA1, CAGL0J03608g, CAGL0J08393g, CAGL0J03014g, CAGL0C04895g, CAGL0F04191g, CAGL0A00341g, CAGL0C03696g, RME1, CAGL0H08690g, CAGL0B00462g, CAGL0B03949g, CAGL0F01529g, CAGL0M12210g, CAGL0M06149g, CAGL0M04279g,
CAGL0J10076g, CAGL0J06292g, CAGL0H06468r, CAGL0I02827g, CAGL0L00627g, CAGL0M09614g, CAGL0H04499g, CAGL0K09460g, CAGL0J11022g, CAGL0H01221g, CAGL0F09075g, CAGL0K08052g, CAGL0E02761g, tS(UGA)2, CAGL0G05005g, CAGL0I05940g, CAGL0D05346g, tM(CAU)5, CAGL0M09955g, CAGL0M00968g, CAGL0A03355r, CAGL0K02981g, CAGL0G07447g, CAGL0C00583g, CAGL0M10483g,
CAGL0F00891g, CAGL0H03597g, CAGL0J05324g, CAGL0M05665g, CAGL0C01529g, CAGL0H09460g, CAGL0G04367g, CAGL0L10516g, tL(UAG)3, CAGL0G03619g, CAGL0I07689g, CAGL0L06028g, CAGL0B03289g, PBS2, CAGL0M13761g, CAGL0J05390g, CAGL0M13717g, CAGL0I09196g, CAGL0K04455g, CAGL0K08910g, CAGL0L06072g, tL(UAA)2, CAGL0C05467g, CAGL0G02629g, CAGL0H07227g,
CAGL0M03305g, CAGL0D04972g, CAGL0H02541g, CAGL0D00506g, CAGL0J10010g, CAGL0G08844g, tR(UCU)8, CAGL0E05786g, SET6, CAGL0M02409g, CAGL0K03113g, CAGL0H09526g, CAGL0F05225g, EPA14a, CAGL0M02013g, TPS2, CAGL0D00869g, CHD1, RCN1, CAGL0F04301g, CAGL0E02409g, CAGL0G00968g, CAGL0H09240g, CAGL0K06523g, CAGL0F02739g,
CAGL0L07480g, CAGL0C00451g, CAGL0K08338g, CAGL0D02772g, JJJ1, CAGL0J05808g, RIM4, CAGL0J02266g, CAGL0A03051g, CAGL0E02035g, CAGL0C01309g, CAGL0H07183g, CAGL0H09262g, PET117, CAGL0F07975g, CAGL0C01661g, ERG25, CAGL0L05676g, CAGL0G03553g, CAGL0J02530g, CAGL0G05511g, CAGL0L01969g, CAGL0G09251g, CAGL0G03311g, CAGL0J00891g
